Organism: Homo sapiens
Source: ChEA3 tissue library, circulatory
Content: genes co-expressed with the factor in samples of this tissue

Co-expressed genes (300):
PGF CHST1 PCDH1 ZNF702P PLXNA2 MCAM MARCHF3 HMOX2 GPR37 ITGA5 PRSS23 GALNT6 KCNF1 ARHGDIG NRCAM TENM3 PKIG LA16C-13E4.3 GLCE CCNA1 PLA2G4C HYAL2 SMURF2 IFFO2 AFAP1L1
CDYL2 STK32B GBA2 LRRC8A PACC1 MPP4 CCDC85A PLCB3 NES ESPNP RNF121 ACVRL1 EVA1C BNIP3P4 IQCJ-SCHIP1 ADTRP SASH1 ZNF71 SRPX2 TBC1D30 RP11-432I13.6 TINAGL1 CARD11 NFE2L3 PLCB2
AC098826.5 TRIM65 LMBR1L ESX1 SNRK FRMD5 APBA2 RASSF2 ME3 SPTBN2 CTD-2319I12.10 ITGB3 PREX1 STK25 ARHGAP24 DNASE1L1 EXOC3L1 CERK LIMK2 SYT9 INSYN2B TP53I3 GLDC TGIF2-RAB5IF SCARF1
STX6 DOCK4 EHD4 CYTL1 ESM1 EFNB1 POU4F1 IGF2BP3 CLMB NADSYN1 PNP TNFRSF10B CUBN MMS19 SPAAR KLHL18 ZFP92 TJP2 TNFSF4 EIF2B2 TIPE3 NLGN1 RP11-761N21.2 CUBNP3 TECPR1
FAR2 AC093724.2 CKS1BP3 ITPKB ULK4P2 RHOC VOPP1 CD93 SLC35F2 PVR KIT CDH5 MMP10 FLNB DPYSL4 TNFRSF10A ICAM2 PTK2 GFOD2 DLL4 IL27RA PCDH12 RASIP1 PTGER4P2 TNFRSF10D
CDK9 S1PR1 DNAJC5 AKAP12 PODXL ASS1P10 SLC29A1 TCAF2P1 AP005901.1 GBX2 RP1-4G17.5 MYH16 NF2 H2BC12L MAP4K4 SH3TC1 CUBNP2 CDK17 CFAP46 CAPN2 TDRD10 SH2D3C RP11-488L18.3 N4BP3 STYK1
CD59 P2RY2 HHIP JAM3 CADM3 STAB1 NPFFR2 LYPLA2 KIF1C F2RL1 GRAP UBE2Q2P12 METTL3 PTTG1IP PKIA RSAD1 ZSWIM6 MAP4K2 LINC03124 KIF13B MICB CLCN4 ADAM15 CBX2 CTSB
PSAT1P3 PHETA1 CARD8 YARS2 IGKV1OR-2 NECAP2 PTPRE SPTLC1P1 ZNF79 PRKX MYO5A KCTD15 TNFRSF10C MARCHF2 VEPH1 PLEKHG5 SACS MUS81 BCL6B HCLS1 SLC2A6 PDIA2 GPR161 ANKRD30BP3 FAM81B
WDR38 ZDHHC13 GALK1 PPM1F GSDMC RP11-934B9.3 SCAMP5 RP11-454P7.1 HDDC3 RP11-295P22.2 XXYLT1 DENND11 FAM131A MGLL ZSCAN2 SEMA3G TBC1D9 SLC43A2 SLC37A1 PARVB ZNF185 ARHGAP22 TNIP2 HOXB4 PTPRK
AQP7P2 FES COP1 RP11-5P18.10 MFNG AHNAK2 VPS18 CTD-2583A14.9 SH2B3 TSPAN14 RFLNA MECOM TOMM40L NCS1 DUSP6 PPP4C H2BC27P TGIF2P1 FOXD4L4 RP11-544M22.13 SEMA3F DKK3 FRMD4B TSPAN15 AC096582.9
TNFSF15 PLEKHG1 MSN TEK COP1P1 CEACAM7 MED20 TMC6 TAL1 ZBED4 RP11-405P11.1 CCDC188 MFRP RPS6KL1 PPP1R16B RP11-93I21.2 AARS2 RP11-521A24.1 CD99P1 AADACP1 MOV10L1 ESYT1 GPR151 ULBP3 CDCA4P1
EPHA4 IL9RP4 SH3RF3 INPP5D CLPB CAPN10 HPCAL1 ACOT9 RIMBP3C PCGF3 GJA5 SYNJ2 TUBB6 CYFIP2 GXYLT1P3 CNTNAP3P2 PGD MAP3K3 DUSP22 TUBA1A C20orf204 POLG PLEKHO1 UNC45A GCKR

Transcription factor: HES2 (hes family bHLH transcription factor 2)
